Extravasation of Diagnostic and Therapeutic Materials
Rattus norvegicus, Rat Genome Database disease ontology annotations

The escape of diagnostic or therapeutic material from the vessel into which it is introduced into the surrounding tissue or body cavity.

Identifier: DOID:9008511
Synonyms: Contrast Media Extravasation; Extravasation of Contrast Media; Extravasation of Diagnostic, Therapeutic Materials
Parent terms: is a Wounds and Injuries; is a Pathologic Processes
Evidence codes: ISO sequence orthology

Genes annotated directly (7):
- Kng1 (kininogen 1): ISO from CTD PMID:9622145
- Tac1 (tachykinin, precursor 1): ISO from CTD PMID:8938667
- Bdkrb2 (bradykinin receptor B2): ISO from CTD PMID:9622145
- Il1rn (interleukin 1 receptor antagonist): ISO from CTD PMID:7706905
- Nr1h4 (nuclear receptor subfamily 1, group H, member 4): ISO from CTD PMID:22135065
- Amn (amnion associated transmembrane protein): ISO from CTD PMID:17698245
- Hrh1 (histamine receptor H 1): ISO from CTD PMID:32061592
